Organism: Mus musculus
Source: DoRothEA, low-confidence levels D and E
Confidence scale: A (highest, curated) to E (lowest, predicted from motifs or co-expression)

Confidence E, positive mode of regulation (480):
Tmem41b, Hps4, Ccdc66, Rhot2, Rbm25, Irf3, Polr2h, Lat, Ap1g1, Spata6l, Zfp638, Trmu, Cdk11b, Gon4l, Mipol1, Ovgp1, Gen1, Entpd4, Trappc14, Nol8, N4bp2l2, Tyk2, Slc25a17, Tarbp1, Lig1,
Secisbp2, Mix23, Zbtb48, Gtf3c2, Mrrf, Hells, Pcbd2, Vps33b, Eml4, Rab4b, Zfp280c, Slc26a6, Dmtf1, Hspbap1, Rars2, Nfe2l3, Chkb, Sltm, Gnb1, Cdk5rap1, Cpsf4, Cwf19l1, Tmem161b, Ttc17, Xpnpep1,
Arfip2, Cep70, Ankle2, Gstk1, Adnp2, Abhd18, Atad5, Zfp445, Spdye4a, Iqcb1, Zfp78, Snrpa1, Ccdc57, Parva, Bivm, Mxd3, Tas2r140, Coq4, Zmiz2, Slc22a15, Pole2, Nt5c, Oga, Armcx5, Pcgf3,
Gpcpd1, Slc30a7, Pbx4, Capza1, Ttc13, Dcp2, Cep57, Zkscan6, Pou5f1, Gsap, Tcerg1, Mms22l, Zfp326, Arf2, Zfyve27, Nipal2, Exosc8, Wrap73, Marchf1, Ddx39b, Kntc1, Tnfrsf14, Vcpkmt, Mitd1, Slc4a8,
Thoc1, Lgals8, Ddx5, Mia2, Setd4, Rnf32, Prdm15, Bbs4, Slc25a16, Zfp839, Mss51, Uba5, Pde6c, Adck5, Ulk3, Tas2r110, Exoc1, Glmn, Mgme1, Wdr37, Mcm9, Rabggtb, Kdm4c, Plekhh1, 1810030O07Rik,
Rraga, Dmtf1l, Scly, Usp3, Btaf1, Ptpn18, Zfp953, Tas2r103, Tent2, Casp2, Mbd1, Mapk1ip1l, Mysm1, Mtrf1, B4galnt2, Zfp560, Ankrd10, Gphr, Gatad1, Pick1, Ist1, Larp4b, Zfp207, U2af1, Mfsd8,
S100pbp, Zfy2, Uspl1, AU040320, Pcbp1, Naa25, Rasa2, Pigl, Msh5, Ss18l1, Ankzf1, Phf11a, Nr2c1, Sult5a1, Ogfod2, Prpf3, Glyctk, Pidd1, Arhgef39, Mettl3, Gak, Srsf11, Ppil2, Zfc3h1, Casp8,
Wdr91, Cox6b2, Tmem116, Msl3, Sapcd1, Spata6, Mctp2, Ddhd1, Rad9a, Mettl17, Leap2, Ttc19, Pmfbp1, Nup85, Hyal1, Entpd4b, Srsf2, Osbpl2, Nup107, Stx18, Cenpv, Ptpn22, Cnot9, Zfy1, Eml3,
Zc3h11d, Tas2r129, Wdr55, Clk2, Lrrc39, Ccnl2, Dgka, Luc7l2, Nhlrc3, Lrig2, Vps53, Tmem168, Zfp276, Slc26a8, H3f3b, Thumpd2, Plpp5, Orc2, Ccl28, Catsperg2, Ttll4, Slc16a14, Rbis, Spdye4b, Slc23a1,
Senp6, Dnm2, Mbd4, Khdc4, Naa40, Tcaf2, Fancl, Zfp169, Ten1, Tmem266, Mapkapk5, Mical1, Tmem134, Arrdc1, Ddt, Sft2d1, Strc, Gpatch1, Polm, Xrcc3, LTO1, Dis3l2, Afmid, Zfp738, Lsm8,
Rnasek, Ccdc17, Map3k13, Nktr, Clcn5, Eif2b5, Tut1, Pcf11, Edem1, Osbpl3, Ddx17, Sec61a2, Odr4, Ddx55, Taf1d, Zfp160, Slc35h1, Rint1, Zfp7, Gga2, Ezh2, Zng1, Gripap1, Ccnl1, Ap1g2,
Tas2r109, Ndst2, 9430015G10Rik, Tent4a, Adpgk, Rapgef6, Zfp872, Zfp518a, Pan3, Hspb8, Tbc1d32, Mdm4, Tas2r123, Rnf149, Pi4k2b, Dbf4, Zmym2, Asb14, B3gat2, Adat2, Cacna1f, Exosc10, Txk, Mapk1ip1, Etnk1,
Asxl1, Tmem138, Dcst1, Paxbp1, Pde8a, Dph7, Zfp941, Myo19, Osbpl7, Pgap3, 4833420G17Rik, Fsaf1, Sgsm3, Zfand3, Zfp354b, Actr5, Rbm34, Trim38, Spg7, Ercc5, Arglu1, Hmgb2, Cstf3, Ccnt2, Relch,
Hmgxb3, Phf11b, Letmd1, Dync1h1, Tmem165, Srsf4, Flvcr1, Zdhhc6, Hmgn1, Vps36, Osgep, Cep95, Acsf3, Zmym6, Slc16a6, R3hcc1l, Fancd2, Zfp61, Trit1, Capza1b, Gpatch2, Cdrt4, Phkg2, Ccz1, Yju2b,
Dus1l, Alkbh6, Hnrnph1, Zup1, Tph1, Traf5, Eme2, Anapc2, Catsper2, Tsga10, Ngrn, Dynll2, Sgsh, Ccdc148, Aptx, Rab2b, Limk2, Ythdc2, Eola1, Dnah1, L3mbtl1, Abcd4, Rpain, Strada, Commd3,
Catsperg1, Phf11c, Phf11d, Cep83, Mst1, Pias2, Pnn, Hspa4l, Tas2r115, Def6, Tas2r117, Stac3, Zcchc8, Zfp595, Ints6l, Lpxn, Usp15, Prr3, Hdac10, Dynlrb1, Cntd1, Pabpc1l, Mov10, Taf11, Tas2r116,
Rslcan18, Ccdc18, Trmt13, Haus7, Zkscan1, Nfatc2ip, Ripk3, Gtf2ird2, Nup43, Abcc10, Mpzl3, Ankmy1, Zfp457, Zranb2, Cdk5rap3, Trpc4ap, Pnkp, Fnbp4, Cmc1, Coro7, Mroh1, Neu3, Chfr, Gorab, Tsen54,
Mtf2, Wdr75, Donson, Eif4a1, Fam221a, Cep43, Ino80d, Unc5cl, Ncbp3, Brwd3, Atad2b, Irak4, Tas2r113, Tyw5, Lmbr1l, Rbm5, Cox18, Ppp1r3e, Uggt2, Bcl2l15, Ptpn2, Zfp655, Tbrg1, Gtpbp3, Ccdc125,
Atat1, Prpf39, Usf1, Nek8, Clec4a1, Maskbp3, Mogs, Abca5, Zc3h8, Chd1l, Cyp2r1, Ccar1, Sepsecs, Alpk1, Pask, Katnbl1, Odf2l, Blnk, Aarsd1, Tas2r125, Mtg1, Dcaf15, Pigb, Psme3ip1, Parp12,
Sppl2b, Ankhd1, Adam32, Noxred1, Trabd

Transcription factor: Zfp961 (zinc finger protein 961)
